Gene list: prostate gland
Species: Homo sapiens
Database: Harmonizome dataset ProteomicsDB Cell Type and Tissue Protein Expression Profiles
Description: A firm partly muscular partly glandular body that is situated about the base of the mammalian male urethra and secretes an alkaline viscid fluid which is a major constituent of the ejaculatory fluid. (BRENDA Tissue and Enzyme Source Ontology, BTO_0001129)
Set type: cell type or tissue
Association: protein-cell type or tissue associations by differential expression of protein across tissues and cell types
Measurement: protein expression by mass spectrometry

High expression (32):
- LPP (LIM domain containing preferred translocation partner in lipoma)
- TPM2 (tropomyosin 2)
- CSRP1 (cysteine and glycine rich protein 1)
- FLNA (filamin A)
- ILK (integrin linked kinase)
- ALB (albumin)
- TPM1 (tropomyosin 1)
- ACTN1 (actinin alpha 1)
- RSU1 (Ras suppressor protein 1)
- SNTB2 (syntrophin beta 2)
- RAP1A (RAP1A, member of RAS oncogene family)
- VCL (vinculin)
- CD81 (CD81 molecule)
- TLN1 (talin 1)
- PGM1 (phosphoglucomutase 1)
- DSTN (destrin, actin depolymerizing factor)
- PPIE (peptidylprolyl isomerase E)
- DUSP3 (dual specificity phosphatase 3)
- SH3BGRL (SH3 domain binding glutamate rich protein like)
- ARHGAP1 (Rho GTPase activating protein 1)
- DDAH2 (DDAH family member 2, ADMA-independent)
- WDR1 (WD repeat domain 1)
- ADH5 (alcohol dehydrogenase 5 (class III), chi polypeptide)
- SOD2 (superoxide dismutase 2)
- GSN (gelsolin)
- FTH1 (ferritin heavy chain 1)
- PEBP1 (phosphatidylethanolamine binding protein 1)
- H1-0 (H1.0 linker histone)
- PRKAR2A (protein kinase cAMP-dependent type II regulatory subunit alpha)
- ANXA6 (annexin A6)
- ACO1 (aconitase 1)
- CBR3 (carbonyl reductase 3)

Low expression (1003):
GAR1 GIGYF2 NARS2 PGRMC2 GTF2F2 CHERP AAAS DDX42 SEC24A SRPRA NPLOC4 RNMT SEC11A MCM7 NCBP2 EIF2S2 CCAR2 SF1 EFTUD2 POLR1B LARP1 OCIAD1 MRE11 THRAP3 CTSA
GNS MCM3 SF3B3 EIF3E HNRNPM BCCIP NDUFB1 TIMCC JPT1 MATR3 NUFIP2 RPIA POLDIP2 RETREG3 POLR2G TCP1 PHF5A ABCF1 POLR2B DDX50 NPM3 USP39 CNOT1 RPS14 DDX23
PPP4R1 PPP1CA RABL6 CPSF2 PNN DNAJB11 SGPL1 EXOSC4 SRRT STMN1 CNBP RPS21 SFXN1 RFC4 HMGB3 ALG1 TMEM33 GTF2I XRN2 SYMPK YBX1 RPL30 CD2AP TAF6 CLNS1A
PPIF LMNB1 LSG1 MSH6 RCC1 CCAR1 MRPL49 BCAS2 POP1 XRN1 SF3B1 RPS15A VAV2 SHMT2 AACS UQCC2 RPL11 IGF2R CNOT7 SDF2L1 FAM50A RPS27 RPS20 AIFM1 BRD3
TBC1D15 RPS11 CTCF GBF1 BRIX1 EIF4G1 RPP30 RPS3 RBM25 SCAMP3 EXOSC9 POLDIP3 EIF3F LUC7L2 RPLP0 DDX17 SMC2 SRSF3 SNRNP70 ATXN2L GTF3C5 PUF60 RARS1 EIF3D SART1
SURF4 EXOSC6 EML4 MRPL4 PPM1G HTATSF1 YTHDC2 RBM14-RBM4 RPA1 MAIP1 MRPL24 MYBBP1A GTF2F1 TIMM17B RFC1 NOC2L AP3D1 WDR18 SRSF6 YTHDF2 CIAPIN1 RPLP2 RPS16 SARNP BAG6
CSTF3 RACK1 AGFG1 PMPCA DRAP1 CCNK RPL13 NAT10 YTHDF3 SNU13 FEN1 ILKAP OCIAD2 API5 SLC4A1AP YBX3 PRKAA1 PSMC6 EXOSC5 VRK1 SF3B2 CHLSN RCC2 FUS ZRANB2
MRPL12 RPS8 PSMD4 RANBP3 LYAR EXOSC10 TIMMDC1 SLC3A2 LAS1L VAC14 EIF6 FAU THOC2 PCNA PELP1 MRPS7 RPL9 LEMD3 PABPC1 IRF2BP2 MRPL13 DDX46 MRPL15 IWS1 NT5C3A
HNRNPF SF3A2 TMEM214 SMNDC1 SSBP1 RPS18 RPS3A SRSF10 MESD ANP32E RFC5 DIMT1 PRP4K FXR1 DEK PIH1D1 U2AF2 DHX36 DAZAP1 SPCS3 RPS27A DDX47 SF3A1 ABCE1 IPO4
RPS19 LBR NFXL1 CPSF6 MRPS9 SNRPC MRPL58 TOMM40 TPR LARS1 STRN TSLIG3B EIF3L PSMD2 DIAPH1 LUC7L3 MRPL17 EIF3G SLIRP PSME3 NOP58 MED4 BACC1 RPL38 NUP160
CDV3 LPCAT1 TRA2B TRIR NCBP1 GORASP2 NELFE USP10 SEC23IP ELAC2 RSL1D1 TXNDC9 DRG1 SRP54 TFG NACC1 ABI1 GOSR2 DAP3 RAB3GAP1 GCN1 VKORC1L1 MRPL37 NUBP1 NUDT1
MIX23 ATP6V0D1 EIF2A PPP6R3 BTAF1 RFC3 PABPC4 RBM39 MRPL46 NUP93 DHX15 TMX1 GPKOW RRP1 TRIM33 DDX18 SNRPE ZC3H18 UBQLN1 CASP3 GTPBP4 GRSF1 PUS7 RPS25 AGK
FAM120A PRMT1 SYAP1 MED15 PAK2 RPS6 SAFB NELFCD RPS13 DDX27 SUB1 PRPF3 PAM16 EMC7 CDC5L RPL22 CDC73 CSNK2B EIF2S3 EEF1E1 EMG1 AP1G1 CCDC47 EBP TXLNA
DDX56 UTP4 STRBP NUDCD1 PPP1R14B HNRNPK MCM6 TOMM22 CLPP BRAT1 PTDSS1 HUWE1 KPNA1 RPS7 ADAR GTPBP1 PSMD13 LETM1 SNRPA1 PDE12 NOP9 PGAM5 USP7 NEMF MTDH
COPG2 OSBPL9 PA2G4 CLINT1 TBC1D10B EPRS1 AP3B1 RPS12 ZNF622 BTF3 EXOSC1 MRPS22 DCP1A SMARCA5 METTL13 MRPS5 PMPCB CAPRIN1 EIF2B2 TCEA1 ATAD3A NOL11 CHD1L NDUFB5 MRPS23
REPS1 GOSR1 SNRPD1 CHAMP1 RPL17-C18orf32 MCM5 DDX21 RBM42 MRPS31 DYNC1LI1 CCDC124 MAVS COPZ1 MRTO4 LSM4 IARS1 PCBP2 NUCLEOLIN PSMD7 FAF2 DARS2 CLPTM1 SCAF4 OSBPL8 PSMG1
XPO5 NSUN2 PDS5A HNRNPH1 EMC8 HDAC1 DNAJC9 NASP RANGAP1 NUP43 BABAM2 SEC31A DDX6 FHOD1 EIF3J CPOX HSF1 PSMC1 EARS2 MRPL23 DNAJA1 BRD4 RPS5 SAMM50 POLD2
RALY APEX1 HSPD1 HMGA1 DTYMK MOB4 PNP G3BP2 BUD31 SON MAGED2 RBM27 RPRD1B MTREX MRPS14 PSMD11 MARCKSL1 NRDC EWSR1 BCLAF1 RBM12B SRP72 PPP4C ARFGAP2 LEO1
INTS3 YY1 RBMX NRBP1 CPT2 RAE1 LSM14A RPL24 ANP32A NDUFAF2 SF3B6 CDC27 CNOT9 CTNNBL1 PLRG1 PQBP1 DNAJC2 NDUFS5 POLR2H RPSA GADD45GIP1 NHERF1 MPDU1 MRPL20 LRPPRC
PSMA3 RPS9 ABCD3 MRPS34 GLS RRP1B SNRNP200 SUMO1 PSPC1 SYNCRIP MRPL22 STK10 SCYL2 MIPEP HCFC1 ZNF638 AIMP1 CKAP5 EIF4A3 SUPT6H UCHL5 PSMD6 TMEM70 ATP6V1F CCT5
PICALM TFRC EIF3M TIMM50 MRPL11 RTF1 ABCF3 IPO9 DNAJA2 PSMD8 SLC35B2 TPM3 TRIP12 RPL10 ANAPC7 CCT7 MRPS26 COPG1 PES1 G3BP1 SRP19 TBL1XR1 FABP5 RPL19 PTPN1
TMCO1 PCNP FTSJ3 BIRC6 SSU72 DDX39B RPL34 EIF4G3 SFPQ COX5A PRPF38B NLN DPM1 DNMT1 CNOT3 TIMM9 HNRNPUL1 BRD2 NUMB NHP2 ACBD3 STT3B NUP88 CBX5 GAK
MRPS28 TRRAP DPF2 HNRNPLL BMS1 SRP68 KHDRBS1 AAR2 CAPZA1 NUP133 SRPRB TECR AIMP2 FUBP3 ARGLU1 LRPAP1 AUP1 PCM1 DNAJC19 MMGT1 DCTPP1 EIF3B SMARCA4 IDI1 EMC4
UBR5 AP1S1 INF2 MRPS25 INTS4 EEF1G UBR4 HGS SKP1 THOC6 DHX8 PCBP1 KDM1A NCOA5 PNO1 UBE2O SDCBP HDAC2 HMBS DDX41 AGPS IPO5 USP47 DHCR7 USP48
PSMA2 RPL35 RPL17 TSFM ERO1A NUP153 U2SURP CRNKL1 HSPA14 PSMC5 UBXN7 ALDH18A1 WDR43 SART3 PPP1CC TPD52 PRPF19 EIF3A SOAT1 GFM2 RPL18A STAU1 CLPTM1L JPT2 SRSF5
DBR1 GLRX3 PSAT1 UFD1 RPL27A ATP13A1 DIS3 SYVN1 PAICS HARS2 MYG1 HNRNPDL DHX38 MARS1 HNRNPAB AQR SLC25A5 XRCC6 CNOT2 WDR77 PRPF31 ACLY TARS2 EIF4G2 TRIM25
DKC1 RUVBL1 ATP6AP2 DPY30 MRPL50 ARCN1 ACAD9 DTD1 BAZ1B UGGT1 C9orf78 RPL5 EMC3 MRPS35 CCT2 WDR12 RPS10 RBBP4 RNF114 PYM1 SRPK1 TXNDC12 RPL7A MRRF ZNF326
GFM1 ACTL6A COX7A2 RABGGTB PSMA1 XRCC5 SREK1 UBE4B RPL23A DCK CBX3 EIF4B CLPX KPNA3 CSE1L PAPOLA RNASEH2A EIF4A1 THOP1 RBM12 TMPO POLE3 BZW1 PSMD14 RECQL
TOP2B RAB5A RETSAT BUB3 SNRPD3 NUDT21 PRCC NMD3 TIA1 PTRH2 PSMC2 UBTF ARAP1 METAP1 SF3B5 SNRPF TPMT EIF5 PSMD3 PARP1 SUPT16H YME1L1 ERH FASTKD4 CSNK2A2
RBM8A SEC63 M6PR IMMT ENSA GLB1 TRAP1 EMC1 ZMPSTE24 PSMG3 RHOT2 RPL37A PSMA7 FAM3C PSMB2 PPIH MCM2 RPS2 PBRM1 GTF3C1 HDGF SERBP1 PSMB7 NIFK ESF1
ELAVL1 RPL29 PNPT1 RPL7 RTF2 SMC4 RIPK1 GNL1 ACACA ZW10 LSM1 EIF5B GTF3C4 SEC24C TBL3 CARHSP1 FDFT1 PUS1 RER1 NAA25 TIMM44 PSMA5 GCLM DDX3X DDX5
PAF1 NTPCR SEC61A1 XPO1 ILF3 SF3A3 UPF1 EIF2B5 STT3A RPS29 HDGFL2 CDC16 SH3BP1 ZMYND8 RPL23 MRPL1 CLPB LRRC59 VPS45 HSPH1 BLMH TRIM28 RPL32 CCT8 IGBP1
CHCHD3 TM9SF2 SCYL1 FUBP1 CNPY2 ALYREF DERL1 RPS6KA1 HSP90AB1 TCERG1 STK39 TOP1 NUP54 DNAJC13 COMMD4 PUM1 BSG CSTF2 DNAJC10 RUVBL2 DNAJC7 EIF3I NUP98 CTSD LYPLA1
PRPS1 WDR11 PDHX QARS NPM1 TFAM EIF2S1 NXF1 ZC3H15 NMT1 PIP4K2C TMED4 STXBP2 WBP11 ASCC2 WNK1 AP3S1 COX17 RPS24 YARS1 IMPDH2 NONO MKI67 CBL DR1
UPF2 TRMT1 CFDP1 ADRM1 H1-5 PHB2 NOP2 MVB12A ATG4B FKBP15 ZCCHC8 SET GART MRPS2 COG1 PHB1 PRPF8 ZC3H11A SMARCC2 MIOS KIF2A COPB1 SARS2 GOLGB1 MRPL53
TIMM13 SSR4 CBFB DCTN4 DLD HNRNPD USP9X WDR26 KARS1 VARS1 TMX3 RAD21 STIM1 PCIF1 INPPL1 ADPGK NDUFA8 PPP6C PDAP1 NDUFAB1 VTA1 SNRPA LAMTOR5 NCSTN NELFB
PSMA6 MAT2B HMOX2 TJP2 TUBA1C MRPL39 PPFIA1 CHMP5 EDC4 PTPN2 ISG15 LARP7 NUP155 SAP30BP SUPV3L1 UBL4A DLG1 BID SLC1A5 OGT HDHD5 FOXK1 PPAT NAP1L1 HNRNPL
SUGT1 UBE2G1 PRKDC NDUFB4 SQSTM1 EXOSC2 MRPL47 LOC101929876 PWP1 EIF2B4 HSPA13 AFG2A RPL13A COPE HBS1L PSMD1 HEATR1 SMPD4 SNRPD2 PSMC4 COX4I1 NUDT5 SSB NOP56 MTCH2
RNF213 PIGS SUPT5H XPOT GSPT1 H1-10 HSD17B7 DARS1 PSMB1 PFAS MYCBP VDAC3 RPN2 SSRP1 NAA35 CISD2 CSNK2A1 ARL1 XRCC1 MFN1 SAAL1 RRP12 TMX2 PDCD11 MRPL14
PLOD3 VTI1B TRAM1 TMF1 CPSF3 WDR3 SNAP23 CARS2 SLC25A10 STAM KHSRP PPP4R3A WDR36 OSTC CHD4 RPS4X GET3 SRP9 PIGT NOL6 RPL15 STX5 CTNND1 PPWD1 THUMPD3
FBL NOP14 OGFR
